# Proteins Involved in Glaucoma

Organism: Homo sapiens
Source: Enrichr library Elsevier Pathway Collection
Set type: genes taking part in a curated pathway
Resource: http://www.transgene.ru/disease-pathways/

Genes (84):
A2M ACHE ADAMTS10 ADAMTS17 ADORA2A ADORA3 ANXA1 APP AQP1 AQP4 BDNF BEST2 BMP4 C1QBP CA2 CALD1 CASP12 CAV1 CCL2 CCN2 CNR1 CNR2 CNTF CNTFR COCH
COL8A2 CTSS CYLD CYP1B1 EDN1 EDN2 EDNRB EFNB2 EIF5A EPHB2 FOXC1 GDNF GJA1 GLC1C GSTM1 HSPA1A HSPB1 HSPB2 HSPD1 LINGO1 LMX1B LOXL1 MAPK1 MAPK3 MMP9
MYOC NGB NGF NGFR NOS1 NOS2 NOS3 NTRK1 NTRK3 OCLM OPA1 OPTN PAX6 PITX2 POMGNT1 ROCK1 RPGRIP1 RYR1 SFRP1 SLC13A3 SLC1A2 SLC1A3 SLC4A4 SST TBK1
TDRD7 TGFB1 TGM2 TNF TNFRSF9 TTR WASF1 WDR36 WFS1
